extrinsic apoptotic signaling pathway via death domain receptors
Homo sapiens, Harmonizome dataset GO Biological Process Annotations

A series of molecular signals in which a signal is conveyed from the cell surface to trigger the apoptotic death of a cell. The pathway starts with a ligand binding to a death domain receptor on the cell surface, and ends when the execution phase of apoptosis is triggered. (Gene Ontology, GO_0008625)

Link: http://amigo.geneontology.org/amigo/term/GO:0008625
Set type: biological process
Association: gene-biological process associations from curated gene annotations
Measurement: association by literature curation

Genes (35):
- BAG3 (BAG cochaperone 3)
- DEDD (death effector domain containing)
- NF1 (neurofibromin 1)
- TNFRSF10A (TNF receptor superfamily member 10a)
- ROCK2 (Rho associated coiled-coil containing protein kinase 2)
- CASP3 (caspase 3)
- DEDD2 (death effector domain containing 2)
- PIK3R1 (phosphoinositide-3-kinase regulatory subunit 1)
- MOAP1 (modulator of apoptosis 1)
- DAB2IP (DAB2 interacting protein)
- FASLG (Fas ligand)
- TNF (tumor necrosis factor)
- DIABLO (diablo IAP-binding mitochondrial protein)
- BEX3 (brain expressed X-linked 3)
- DELE1 (DAP3 binding cell death enhancer 1)
- DDX47 (DEAD-box helicase 47)
- TNFRSF1A (TNF receptor superfamily member 1A)
- BAX (BCL2 associated X, apoptosis regulator)
- BID (BH3 interacting domain death agonist)
- FAS (Fas cell surface death receptor)
- CASP8AP2 (caspase 8 associated protein 2)
- DDX3X (DEAD-box helicase 3 X-linked)
- BCL2 (BCL2 apoptosis regulator)
- BLOC1S2 (biogenesis of lysosomal organelles complex 1 subunit 2)
- DAXX (death domain associated protein)
- BAD (BCL2 associated agonist of cell death)
- GABARAP (GABA type A receptor-associated protein)
- SORT1 (sortilin 1)
- NGF (nerve growth factor)
- FADD (Fas associated via death domain)
- TNFRSF10B (TNF receptor superfamily member 10b)
- CASP8 (caspase 8)
- TRADD (TNFRSF1A associated via death domain)
- CRADD (CARD and death domain containing adaptor protein)
- DAPK1 (death associated protein kinase 1)
